Organism: Streptococcus pyogenes
Source: iModulonDB, dataset modulome
Method: independent component analysis of an RNA expression compendium
Expression variance explained: 4.96%

Member genes:
- SP5448_00890: hypothetical protein [Function unknown]
- endOF2 (SP5448_01845): endo-beta-N-acetylglucosaminidase [Carbohydrate transport and metabolism]
- SP5448_02540: PTS galactose transporter subunit IIA [Carbohydrate transport and metabolism]
- glnQ_2 (SP5448_03390): glutamine ABC transporter ATP-binding protein [Amino acid transport and metabolism]
- xseB (SP5448_03415): exodeoxyribonuclease VII small subunit [Replication, recombination and repair]
- argR_2 (SP5448_03430): ArgR family transcriptional regulator [Transcription]
- recN (SP5448_03435): DNA recombination protein RecN [Replication, recombination and repair]
- SP5448_04520: hypothetical protein [Function unknown]
- fruR (SP5448_06255): DeoR faimly transcriptional regulator [Transcription]
- ugl (SP5448_06945): glucuronyl hydrolase [Function unknown]
- SP5448_08300: bacitracin ABC transporter ATP-binding protein [Defense mechanisms]
- SP5448_08305: lantibiotic ABC transporter ATP-binding protein [Defense mechanisms]
- salB (SP5448_08310): hypothetical protein [Defense mechanisms]
- salA (SP5448_08315): lantibiotic salivaricin A [Function unknown]
- lacG (SP5448_08320): 6-phospho-beta-galactosidase [Carbohydrate transport and metabolism]
- lacE (SP5448_08325): PTS system lactose-specific transporter subunits IICB [Carbohydrate transport and metabolism]
- lacF (SP5448_08330): PTS system lactose-specific transporter subunit IIA [Carbohydrate transport and metabolism]
- lacD_2 (SP5448_08335): tagatose-bisphosphate aldolase [Carbohydrate transport and metabolism]
- lacC_2 (SP5448_08340): tagatose-6-phosphate kinase [Coenzyme transport and metabolism]
- rpiB_3 (SP5448_08345): galactose-6-phosphate isomerase [Carbohydrate transport and metabolism]
- lacA_2 (SP5448_08350): galactose-6-phosphate isomerase [Carbohydrate transport and metabolism]

iModulon: Mga iModulon
Regulator: Mga
Category: Uncharacterized
Overlap with the known regulon: precision 86%, recall 8%
